Organism: Gallus gallus
Source: Gene Ontology annotations
Aspect: molecular function
Evidence codes: IBA biological aspect of ancestor; IEA electronic annotation; ISS sequence or structural similarity

Genes annotated directly (3):
- AVPR2C (arginine vasopressin receptor 2C): enables, ISS
- CRHR2: enables, IBA
- MC3R (melanocortin 3 receptor): enables, IBA

Genes annotated directly: enables, IBA; IEA (5):
- SLC40A1 (solute carrier family 40 member 1)
- PRLR (prolactin receptor)
- NPR3
- GHR
- NPR2

Genes annotated directly: enables, IEA (8):
- VIPR1
- EDNRB (endothelin receptor type B)
- LEPR (leptin receptor)
- CCKBR (cholecystokinin B receptor)
- SCTR (secretin receptor)
- INHBA (inhibin beta A subunit)
- GALR2 (galanin receptor 2)
- GHRHR

Further genes annotated to more specific terms (10):
- IGF1R (insulin like growth factor 1 receptor)
- IDE (insulin degrading enzyme)
- C2CD2L (C2CD2 like)
- CRHBP
- CMKLR1 (chemerin chemokine-like receptor 1)
- GPR1 (G protein-coupled receptor 1)
- PIK3R1 (phosphoinositide-3-kinase regulatory subunit 1)
- CALCR (calcitonin receptor)
- CRHR1
- INSR (insulin receptor)

GO term: peptide hormone binding
Binding to a peptide with hormonal activity in animals.
Identifier: GO:0017046
Synonyms: polypeptide hormone binding
Parent terms: is a hormone binding
Child terms with annotated genes: insulin binding (5); corticotropin-releasing hormone binding (2); adipokinetic hormone binding (2); calcitonin family binding (1)
